Organism: Homo sapiens
Source: miEAA, GO Annotations indirect mature

microRNAs (159):
hsa-miR-1306-5p hsa-miR-6733-5p hsa-miR-548t-3p hsa-miR-4496 hsa-miR-4796-5p hsa-miR-4319 hsa-miR-185-5p hsa-miR-1-3p hsa-miR-6859-3p hsa-miR-181b-5p hsa-miR-4694-3p hsa-miR-218-5p hsa-miR-874-3p hsa-miR-4727-3p hsa-miR-541-5p hsa-miR-493-5p hsa-miR-382-3p hsa-miR-5187-5p hsa-miR-206 hsa-let-7b-5p hsa-miR-6886-3p hsa-miR-101-3p hsa-miR-942-3p hsa-miR-598-3p hsa-miR-5681b
hsa-miR-381-3p hsa-miR-1286 hsa-miR-4747-5p hsa-miR-3148 hsa-miR-744-5p hsa-miR-196b-5p hsa-miR-505-5p hsa-miR-10a-5p hsa-miR-105-5p hsa-miR-2682-3p hsa-miR-224-3p hsa-miR-100-5p hsa-miR-4802-3p hsa-miR-6728-5p hsa-miR-3664-3p hsa-miR-424-5p hsa-miR-6891-5p hsa-miR-6780b-5p hsa-miR-3658 hsa-miR-103a-3p hsa-miR-671-5p hsa-miR-338-5p hsa-miR-192-5p hsa-miR-6793-3p hsa-miR-938
hsa-miR-3120-3p hsa-miR-128-3p hsa-miR-92a-3p hsa-miR-30a-5p hsa-miR-654-5p hsa-miR-5196-5p hsa-miR-221-3p hsa-miR-4780 hsa-miR-548ap-3p hsa-miR-496 hsa-miR-23b-3p hsa-miR-615-3p hsa-miR-3671 hsa-miR-140-3p hsa-miR-125a-5p hsa-miR-924 hsa-let-7c-5p hsa-let-7c-3p hsa-miR-4460 hsa-miR-3153 hsa-miR-215-5p hsa-miR-155-5p hsa-miR-135b-3p hsa-miR-15b-5p hsa-miR-4725-5p
hsa-miR-199a-3p hsa-miR-590-3p hsa-miR-4533 hsa-miR-484 hsa-miR-607 hsa-miR-211-3p hsa-miR-1276 hsa-miR-222-3p hsa-miR-224-5p hsa-miR-3163 hsa-miR-7853-5p hsa-miR-6838-5p hsa-miR-708-3p hsa-miR-497-5p hsa-miR-6739-5p hsa-miR-130a-5p hsa-miR-92b-3p hsa-miR-6781-3p hsa-miR-3662 hsa-miR-3674 hsa-miR-766-3p hsa-miR-3688-3p hsa-miR-4779 hsa-miR-6721-5p hsa-miR-6124
hsa-miR-197-3p hsa-miR-1296-3p hsa-let-7a-2-3p hsa-miR-193a-5p hsa-miR-4668-5p hsa-miR-23a-3p hsa-miR-193b-3p hsa-miR-7855-5p hsa-miR-6876-5p hsa-miR-195-5p hsa-miR-3188 hsa-miR-3173-3p hsa-miR-1281 hsa-miR-873-5p hsa-miR-4271 hsa-miR-765 hsa-miR-520c-3p hsa-miR-139-5p hsa-miR-324-5p hsa-miR-296-3p hsa-miR-877-3p hsa-miR-23c hsa-miR-99b-5p hsa-miR-9-5p hsa-miR-494-3p
hsa-miR-7973 hsa-miR-3157-3p hsa-miR-3065-3p hsa-miR-4504 hsa-miR-339-5p hsa-miR-541-3p hsa-miR-99a-5p hsa-miR-6783-5p hsa-miR-6846-3p hsa-miR-4773 hsa-miR-144-3p hsa-let-7g-3p hsa-miR-373-3p hsa-miR-4323 hsa-miR-8065 hsa-miR-589-5p hsa-miR-21-5p hsa-miR-125b-5p hsa-miR-4476 hsa-miR-340-5p hsa-miR-510-5p hsa-miR-203a-3p hsa-miR-34a-5p hsa-miR-4725-3p hsa-miR-522-3p
hsa-miR-627-5p hsa-miR-342-5p hsa-miR-16-5p hsa-miR-98-5p hsa-miR-122b-5p hsa-miR-3133 hsa-miR-15a-5p hsa-miR-5584-5p hsa-miR-548aa

microRNA set: positive regulation of transcription of nucleolar large rRNA by RNA polymerase I (GO:1901838)
